GO term: lymph node development
Species: Sus scrofa
Database: Gene Ontology annotations
Description: The process whose specific outcome is the progression of lymph nodes over time, from their formation to the mature structure. A lymph node is a round, oval, or bean shaped structure localized in clusters along the lymphatic vessels, with a distinct internal structure including specialized vasculature and B- and T-zones for the activation of lymphocytes.
Identifier: GO:0048535
Parent terms: is a hematopoietic or lymphoid organ development
Aspect: biological process
Evidence codes: IEA electronic annotation; ISS sequence or structural similarity

Genes annotated directly (4):
- CXCR5 (C-X-C motif chemokine receptor 5): involved in, IEA
- LTA (lymphotoxin alpha): involved in, ISS
- RIPK3 (receptor interacting serine/threonine kinase 3): involved in, IEA
- TGFB1 (transforming growth factor beta 1): involved in, ISS
